Golgi to plasma membrane transport
Macaca mulatta, Gene Ontology annotations

The directed movement of substances from the Golgi to the plasma membrane in transport vesicles that move from the trans-Golgi network to the plasma membrane. Golgi to plasma membrane transport precedes exocytosis.

Identifier: GO:0006893
Synonyms: Golgi to plasma membrane vesicle-mediated transport
Parent terms: is a post-Golgi vesicle-mediated transport; is a vesicle-mediated transport to the plasma membrane
Child terms with annotated genes: Golgi to plasma membrane protein transport (22); trans-Golgi to periciliary membrane compartment transport (1)
Aspect: biological process
Evidence codes: IBA biological aspect of ancestor; IEA electronic annotation

Genes annotated directly (4):
- ARFGEF2 (ADP ribosylation factor guanine nucleotide exchange factor 2): involved in, IBA; IEA
- GGA2 (golgi associated, gamma adaptin ear containing, ARF binding protein 2): involved in, IEA; IBA
- RABEP1 (rabaptin, RAB GTPase binding effector protein 1): involved in, IEA; IBA
- GGA1 (golgi associated, gamma adaptin ear containing, ARF binding protein 1): involved in, IBA; IEA

Genes annotated directly: involved in, IEA (12):
CCDC22, CCDC93, COMMD1, EXOC2, EXOC4, EXOC6, EXOC6B, RAB13, SEC16A, SORT1, STEAP2, VPS35L

Genes annotated directly: involved in, IBA (7):
- EXOC8 (exocyst complex component 8)
- LLGL1 (LLGL scribble cell polarity complex component 1)
- LLGL2 (LLGL scribble cell polarity complex component 2)
- GGA3 (golgi associated, gamma adaptin ear containing, ARF binding protein 3)
- STXBP5L (syntaxin binding protein 5L)
- EXOC1 (exocyst complex component 1)
- STXBP5 (syntaxin binding protein 5)

Further genes annotated to more specific terms (20):
- PREPL (prolyl endopeptidase like)
- PHAF1 (phagosome assembly factor 1)
- GOLGA4 (golgin A4)
- GOLGA7 (golgin A7)
- OPTN (optineurin)
- GOLPH3 (golgi phosphoprotein 3)
- RAB26 (RAB26, member RAS oncogene family)
- RAB34 (RAB34, member RAS oncogene family)
- CEP19 (centrosomal protein 19)
- ANK3 (ankyrin 3)
- RAB31 (RAB31, member RAS oncogene family)
- GOLPH3L (golgi phosphoprotein 3 like)
- ARFRP1 (ADP ribosylation factor related protein 1)
- SPTBN1 (spectrin beta, non-erythrocytic 1)
- RAB11FIP3 (RAB11 family interacting protein 3)
- NSF (N-ethylmaleimide sensitive factor, vesicle fusing ATPase)
- VAMP5 (vesicle associated membrane protein 5)
- SYS1 (SYS1 golgi trafficking protein)
- BLZF1 (basic leucine zipper nuclear factor 1)
- VAMP7 (vesicle associated membrane protein 7)
